abnormal phospholipid level
Mus musculus (genes given as human orthologs), Harmonizome dataset MPO Gene-Phenotype Associations

anomalous concentration of the fat derivatives in which one fatty acid has been replaced by a phosphate group (Mammalian Phenotype Ontology, MP_0004777)

Link: http://www.informatics.jax.org/searches/Phat.cgi?id=MP:0004777
Set type: phenotype
Association: gene-phenotype associations from phenotyping studies of knockout mice
Measurement: association by various assays depending on phenotype

Genes (41):
ABCA1, ABCB11, ABCG1, ABCG5, ABHD12, AGPAT2, APOA1, APOE, BHMT, CFTR, DGAT2, ELOVL1, GALC, LCAT, LIPC, LIPG, LPCAT1, LPIN1, LPL, NPC1, NPC2, NPHP3, NR1H4, OPA3, OSBPL8,
PCTP, PEX1, PLA2G3, PLP1, PLPP3, PLTP, PTDSS1, RGN, SAA1, SCARB1, SFTPA1, SGMS2, SIK3, SPTLC2, STARD10, TXNIP
